microRNA set: branching involved in labyrinthine layer morphogenesis (GO:0060670)
Species: Mus musculus
Database: miEAA, GO Annotations indirect mature

microRNAs (28):
mmu-miR-3473c, mmu-miR-338-3p, mmu-miR-494-3p, mmu-miR-5129-5p, mmu-let-7e-5p, mmu-miR-369-3p, mmu-miR-27a-3p, mmu-miR-491-5p, mmu-miR-466i-3p, mmu-miR-483-5p, mmu-miR-3971, mmu-miR-410-3p, mmu-miR-1952, mmu-miR-669f-3p, mmu-miR-758-3p, mmu-miR-374b-5p, mmu-miR-466f-3p, mmu-miR-329-3p, mmu-miR-362-3p, mmu-miR-1903, mmu-miR-466l-3p, mmu-miR-344e-3p, mmu-miR-467f, mmu-miR-673-5p, mmu-miR-3059-5p,
mmu-miR-669n, mmu-miR-188-3p, mmu-miR-344d-3p
